GTEx Ovary 20-29 vs 70-79
Homo sapiens, Harmonizome dataset GTEx Tissue-Specific Aging Signatures

aging signature described by "GTEx [Tissue] [Background Age] vs [Sample Age]" (Genotype Tissue Expression)

Set type: tissue sample
Association: gene-tissue sample associations by differential expression of gene across tissue samples
Measurement: gene expression by RNA-seq

Increased expression (250):
REN, CD83, NKX3-2, SORCS3, LINC00954, PLAG1, PKIA, PCAT14, ABCC9, ADAMTS1, LMO3, ZNF331, KCNT1, ACADL, ANXA13, MEG8, HOOK1, CXCL14, TPTEP1, LRRIQ1, FAM225B, DLK1, RETREG1, USP43, EPHA5,
HSPA4L, GOLGA6L4, GBGT1, GABRA2, VMP1, STXBP6, KCNJ8, MCOLN3, RHOBTB2, CREM, NFIL3, CYSLTR2, SLC5A8, TIPARP, ZMAT3, PCOLCE2, TNXA, PRSS16, DZIP3, LXN, KIF1A, TENM3, MT2A, GPCPD1, RASGRF1,
CLEC4GP1, PVR, SALL1, PRKD1, EDA2R, H19, PPARGC1A, RGS2, TMEM200C, CMYA5, SLC1A3, ACE2, MAPDA, GDF15, PALMD, DUSP5P1, CYP3A5, GALNT13, OLMALINC, TNFSF13, SLITRK5, CYP11A1, NR4A3, SPATA18, RBM11,
MYL3, MRPL23, ZNF676, ZNF208, RARB, AVPI1, NXPH2, MEG3, TESC, MIR202HG, RNF43, IFNLR1, BDKRB2, NEAT1, TCEAL2, TCL6, TMEM200A, F8, FOXN3-AS1, LINC00881, DMKN, ATF7IP2, TMEM230, H2BC26, PLXDC1,
LRRC56, PUM3, TBX18, CES4A, PKNOX1, LINC01354, LAMC2, ELMO1, LINC00602, TCEAL9, ASCC3, RSPO1, ANKRD13C-DT, EPB41L3, RBKS, DMRTA1, PRKAR2B, SYNE1, ODC1, VSNL1, GABRG1, CLIC2, LINC00877, RAP1GAP2, OMA1,
CROCC2, PDE8B, XPO1, ARHGEF34P, KCNK2, GALNT6, HSD11B1, CDKN2B, NXF3, CSTB, FOXP2, ARHGEF28, RPS20P22, COL4A6, PLP2, CDKN1A, GABARAPL1, COL4A5, SMIM1, ADAMTS4, SKAP2, PCP4, HSPE1, RARRES1, RPL22L1,
NPAS3, ENPP1, CD244, SLC26A7, NFKBIZ, RNLS, CLEC1A, ERICH2, SHROOM1, ESR2, OR2A1-AS1, FGF10, DENND2D, BABAM2, SERTM2, TIMP1, LINC02145, COQ2, CHRNA4, JHY, SSR3, COG5, LPAR3, PDE4D, SOD2,
SLC26A4-AS1, SEMA4F, PLA2G4A, SMIM30, NPFFR1, EYA4, PCDHA6, TMEM132C, EMX2, SEC14L6, SLC19A3, HYDIN, H2AC25, WDR86-AS1, NAP1L5, SLC26A4, PPP1R11, ZNF385B, DLGAP1-AS1, PTPDC1, SCX, STYXL1, RBM47, CHST11, PTS,
BEST1, LINC00662, UNC80, CFAP58-DT, PABIR3, LRIF1, ATP5F1E, RASSF8-AS1, HDDC2, CSGALNACT1, CDH26, DAP3, EMD, VPS41, EPHA6, HTR2B, SMYD4, PCBD1, PAPPA, CAPG, BCAS4, CA8, MIR770, NCAM1, CFAP221,
TFRC, MSH4, CDK15, LINC-PINT, IBTK, HACD4, LINC00882, LRRC43, CEMIP, CHI3L2, VWA8, CCDC181, COMMD10, SLC6A15, RBBP8, TBC1D19, CASC2, SLC22A15, SYNE3, LHCGR, SYBU, IGFBP1, EGFLAM, ARHGEF5, CCDC90B

Decreased expression (250):
IFI44L, TET3, BMP3, CPT1C, GET1, NODAL, FOXS1, PTCH1, PIANP, ZNF275, IGLON5, LHFPL6, LINC02905, TMEM204, GPR63, LYNX1, DACT3, PHEX, HHEX, CRHBP, IFI6, P2RY1, KCNS3, ENPP6, PEAR1,
INSYN2A, TRPC6, STAB2, HAUS7, FAM106A, TBCEL, GP2, ANKRD13B, TMEM132E, GLI2, PRSS2, IFI44, CLEC3B, WSCD1, PDE5A, DDHD1, LY6G5B, GLI1, SORCS2, RCC2, PDE4A, POLE, ZCCHC18, SEMA3G, CHRM3,
CBX2, STARD9, FGFR3, BRSK1, MAGI1, OGN, AGO1, GRID1, KLHL32, PALD1, LINC00092, ZNF316, GRIK2, GRPEL2, ISG15, OLFML2A, UBE2O, MARVELD3, CTRB2, NTF3, PIEZO1, OAS2, REG1A, CPB1, MAP4K2,
GRIP2, GPC3, MAP7D1, UPK3BL1, MBOAT2, C1QTNF12, CRACD, FRZB, ZNF362, GJC1, INTS15, SV2A, CELA3A, ESAM, CCNI2, EDIL3, SACK1D, POLE3, RGS10, PPP1R9B, SOX12, IQCN, GPC6, LTF, TEF,
TGM3, IGHG2, FXYD1, SLC7A3, IFITM10, IGDCC4, CD72, NRXN2, ABCD1, NTNG2, APP, KRT13, HRC, SLC16A11, ZKSCAN8, GPR162, STC2, DAB2IP, FBXO43, ZNF865, COL10A1, DUTP6, AHDC1, PDE4C, MTA2,
PLPP2, TMEM130, BRD3, FBN2, EIF1AD, ADAMTS7P3, CAMK1D, OR51E1, TAOK2, SETD1B, AKAP17A, LCORL, TIE1, TBX2-AS1, PPP1R10, FAM78A, WTIP, KIAA1755, DUSP7, NFE2L3, TNFRSF13C, NFASC, FGD5, ADCYAP1R1, CCDC144BP,
ADAM19, USP32P2, PPARGC1B, NECTIN1, CD1D, MCHR1, SLCO3A1, OR7E47P, PTPRJ, IRF8, IGFBP7-AS1, BCL9L, RAB43, POLR2J2, DTX1, NHSL1, ACACB, NOTCH3, DOT1L, MASP2, RAPGEF2, CTBP1-AS, PIGR, CASZ1, COL4A2,
AMPH, PKD1P5, ABHD8, FZD1, FZD4, ARHGEF6, RHBG, FITM1, SFN, MGAT3, PURG, CRNN, PCDH18, NRGN, CD34, ZNF385A, F2R, DCAF7, ZNF3, PEG10, ATP6V0A2, KRT4, SALL2, REC8, RREB1,
CHST1, GP1BA, KRT15, PAG1, TSPAN33, TCF21, CD36, PDGFC, GIMAP1, ADAD2, LMO2, ASB13, TRIL, ARHGAP31, GPIHBP1, FRMD1, CTRB1, LSAMP, TCF7L1, CASP2, UPB1, CPM, KDM2B, IGHA2, ABI3BP,
NLGN1, SH3RF2, LINC00924, EZH2, ADAMTS10, TRPV4, FN1, CMKLR2, ERG, UACA, SIN3B, FLI1, COL25A1, TIPE1, CX3CL1, MEIOC, SH3BP2, VANGL2, LHX9, PNMA8B, CLPS, FRS2, PRDM6, HIP1R, SMAD6
